Endometriosis
Homo sapiens, Enrichr library PhenGenI Association 2021

Set type: genes mapped to variants associated with a trait
Resource: https://www.ncbi.nlm.nih.gov/gap/phegeni

Genes (43):
ADH5P2, C18ORF21, C1D, CDC42, CDKN2B-AS1, CHLSN, CKAP2L, CXCL12, CYB5AP3, DEFA1, DEFA10P, DMRTA1, ETAA1, FABP5P10, FTH1P2, GREB1, HMGB1P18, ID4, IGF1R, IL1A, IL33, ISCA1P2, KSR2, LINC00841, LOC100506885,
MAPKAPK5P1, MEIS1, MIR148A, MIR3685, MIR4418, MOAP1, OR1G1, PDE1C, RNA5SP326, RND3, RPL23AP54, RPL29P26, RSL24D1P7, UBA52P1, UBA52P6, UQCRFS1P3, VEZT, WNT4
